Transcription factor: ZNF23 (zinc finger protein 23)
Species: Homo sapiens
Database: ChEA3 tissue library, cervix
Content: genes co-expressed with the factor in samples of this tissue

Co-expressed genes (300):
KLRA1P, RP11-611O2.3, BP-2189O9.2, ZNF322, KCNIP4, SLC30A5, GLUD1P3, ZNF512, HCG27, BBOF1, SEPTIN14P19, RP11-815J4.6, TPTEP1, RAB40A, KIZ, ZFP90, GNRHR, RP11-248C1.3, ANKRD20A17P, AC010547.9, TMEM260, CCDC181, YTHDF3, RAB28P5, SSPN,
PRKG1, GUCY1A2, ABCB4, TRIL, RAI2, TSTD3P, SCAMP1, CSNK1G1, ASXL3, OR2C3, CLVS2, TEX21P, AC009120.3, REP15, IQUB, TET1, ENDOU, RP11-848P1.9, HSD3BP5, ZNF337, MRPS31P4, C6orf47, RP11-113D6.10, SCN9A, PCBP2P1,
ARSL, CLSTN2, GLUD2, PRICKLE2, LMOD1, ACKR5, FGF14, TPTE2P1, WEE2, KCNJ10, SUGT1P1, FAM91A3P, RP1-152L7.5, RAB6C-AS1, RP11-419C5.2, IGSF22, RBBP4P2, NEFL, GDF7, VSTM2A, CTB-16J4.1, LINC03124, MYOT, PPIEL, LDB2,
OR5BK1P, RP11-903H12.5, SETMAR, MIPEPP3, DDIT4L, RPL23AP64, THBS4, RP11-748H22.1, CSNK1A1P1, PABPC5, RP11-266K4.1, RP11-453E17.3, TEX26, ACSM5, ADH1A, DPYS, CLRN1, NKAPP1, SLC1A7, RP11-84A14.6, DIRC3, SMIM10L2B, MTTP, SMURF2P1, EDN3,
RP11-301M17.1, RP11-124L9.6, FAM90A26, CTD-2104P17.1, RP6-24A23.6, XX-CR54.1, PLGLB2, RP11-23J9.7, NRXN1, XX-FW81066F1.2, HSD17B6, RP11-6B6.3, ZCCHC12, OR10AB1P, PLAC9, LINC02881, TRIM26BP, RPL23AP49, AC004381.8, CD27, RP11-73B2.6, ERLEC1P1, CRHBP, AGAP10P, ATE1OSP,
HOXA9, PARG, CILP, KIF28P, LRRC7, RIMBP2, CA3, NTF3, SPTLC1P1, ERICH6, ACSM1, TAS2R12P, WFIKKN2, PTCHD3P1, CCDC196, CTD-2666L21.1, RP11-522B15.6, EVX1, TBC1D26, SLC9C2, AKAP17BP, TSPEAR, GCSHP3, CTD-2547E10.6, FIGNL2,
DEFB109D, NBPF5P, MRPL35P3, ZNF57, LGR5, RP5-937E21.8, DES, C1QTNF9, CDX1, IQSEC3, TNNI3K, FAM90A1, RP11-204M4.2, CTD-2313N18.7, GPAA1P1, RP11-182J1.14, MFAP3L, ADCY4, RP11-553K23.2, ZNF729, RP11-211N8.3, TRIOBP, SMIM10L2A, BMS1P12, ZCCHC18,
HMGN2P15, CYP2G1P, AC055876.1, ZNF705A, RP11-65B7.2, CTC-250P20.2, ENPP7P10, TMC3, RP11-495P10.10, RP11-119J18.1, PFN1P8, H3-7, RP11-1223D19.2, FXYD6, RFPL1, RP11-307N16.6, GLUD1P2, BLID, GPR79P, RFLNA, OR5BA1P, OR2A1, UGT2B7, GUCY2C, ADH1C,
RASA4DP, LCE3D, OR7E101P, CSPG4P5, RP11-145E5.5, PGBD4P3, SLC35F4, HNRNPA1P62, FER1L6, RP11-472I20.5, UBE2Q2P16, RP11-508N22.9, RP11-206L10.8, ENO4, RP11-100G15.10, TMEM191A, RP11-96C23.11, CCDC180, GXYLT1P4, RAB44, RP11-403P17.5, RP4-665N4.4, RP11-574K11.31, HMGB1P35, SBSN,
INHCAP, RP11-113C12.4, SFTA2, RP11-574E24.3, BMS1P21, RFX4, AC016582.2, FAM90A2P, ADIRF, RPL13, ADAMTS19, CYP4F25P, H3P4, RP11-403I13.9, PTP4A1P6, RP11-100G15.12, OR52V1P, RP11-262H14.11, GLUD1P6, ZNF705EP, DLGAP2, DEFB109A, RP11-848G14.2, DEFB109B, AC093724.2,
UBE2Q2P6, TDH, RP11-885B4.2, TRGV2, AGAP5, RP11-15B24.3, ANKRD62P1, RP11-98L12.2, RP11-478C6.2, LINC02572, LAMP5, PPP1R2B, KRT18P60, AC243587.1, HMGN2P5, SPON1, RP11-369J21.13, TRBV27, AP002884.2, TMEM238L, DPPA2P4, RP11-613H2.1, TUNAR, FXYD6-FXYD2, MGAM2,
RP11-404P21.9, AC096579.13, CLDN34, UBE2Q2P11, BMS1P2, ADAM20P1, OR5BT1P, RP11-844P9.2, PPP1R2P2, RP11-343C2.7, ZNF727, CEACAM20, AC090958.5, RP11-481L19.3, ADAM20, IDSP1, RP11-433C9.3, RP11-50E11.2, RP11-74M13.5, YWHAEP7, AC130709.1, CTD-2285G11.1, SAA2-SAA4, UGT2A3, REG3A
